desmosome
Homo sapiens, Gene Ontology annotations

A cell-cell junction in which: on the cytoplasmic surface of each interacting plasma membrane is a dense plaque composed of a mixture of intracellular anchor proteins; a bundle of keratin intermediate filaments is attached to the surface of each plaque; transmembrane adhesion proteins of the cadherin family bind to the plaques and interact through their extracellular domains to hold the adjacent membranes together by a Ca2+-dependent mechanism.

Identifier: GO:0030057
Synonyms: macula adherens; spot desmosome
Parent terms: is a cell-cell junction
Child terms with annotated genes: outer dense plaque of desmosome (1); inner dense plaque of desmosome (1)
Aspect: cellular component
Evidence codes: IBA biological aspect of ancestor; IDA direct assay; IEA electronic annotation; ISS sequence or structural similarity; NAS non-traceable author statement

Genes annotated directly (24):
- POF1B (POF1B actin binding protein): located in, IDA PMID:17123869
- PKP3 (plakophilin 3): located in, IDA PMID:20613778; IDA PMID:20859650; IDA PMID:24124604; IDA PMID:25501895; 2 more
- DSC1 (desmocollin 1): is active in, IBA | located in, IEA
- DSC2 (desmocollin 2): is active in, IBA | located in, IDA PMID:17963498; IDA (part of cardiac muscle cell) PMID:21062920; IDA (part of myocardium) PMID:21220045; IEA
- DSG1 (desmoglein 1): is active in, IBA | located in, IDA PMID:12093888; NAS PMID:1711210; IDA PMID:24220297; IDA PMID:26604139; 4 more
- B4GALT1 (beta-1,4-galactosyltransferase 1): located in, IDA PMID:3917437
- DSC3 (desmocollin 3): is active in, IBA | located in, IEA
- CDH2 (cadherin 2): located in, ISS; IEA
- CDSN (corneodesmosin): located in, IDA PMID:11279026; IDA PMID:26014679; NAS PMID:9395522
- DSG3 (desmoglein 3): is active in, IBA | located in, IEA
- DSG2 (desmoglein 2): is active in, IBA | located in, IDA PMID:20859650; IDA PMID:23381804; IDA PMID:29999492; IDA PMID:31845994; 3 more
- PKP4 (plakophilin 4): located in, IDA PMID:8937994; IEA
- CDH1 (cadherin 1): located in, IDA PMID:29999492; IDA PMID:33596089; IEA
- DSP (desmoplakin): located in, IDA PMID:18343367; IDA PMID:20859650; IDA PMID:25733715; IDA PMID:28891468; 2 more
- NIN (ninein): located in, ISS; IEA
- UBA1 (ubiquitin like modifier activating enzyme 1): colocalizes with, IDA PMID:1376922
- KLHL24 (kelch like family member 24): located in, IDA PMID:27889062; IEA
- KAZN (kazrin, periplakin interacting protein): located in, IDA PMID:15337775; IEA
- JAM3 (junctional adhesion molecule 3): located in, IDA PMID:15194813; IEA
- DSG4 (desmoglein 4): is active in, IBA | located in, IDA PMID:21495994; IEA
- PKP2 (plakophilin 2): located in, IDA PMID:20613778; IDA PMID:20859650; IDA PMID:34368962; NAS PMID:8922383; 2 more
- PKP1 (plakophilin 1): located in, IDA PMID:20613778; IDA PMID:23444369; NAS PMID:7527055; IEA
- JUP (junction plakoglobin): located in, IDA PMID:1639850; IDA PMID:20859650; IDA PMID:21495994; IDA PMID:26604139; 2 more
- PERP (p53 apoptosis effector related to PMP22): located in, ISS; IEA

Genes annotated directly: located in, IEA (6):
- XIRP1 (xin actin binding repeat containing 1)
- EVPL (envoplakin)
- CTNNA3 (catenin alpha 3)
- PNN (pinin, desmosome associated protein)
- PPL (periplakin)
- TCHP (trichoplein keratin filament binding)

Shown not to apply (1):
- KRT80 (keratin 80): located in, IDA PMID:20843789

Further genes annotated to more specific terms (1):
VCL
